# catecholamine uptake

Organism: Gallus gallus
Source: Gene Ontology annotations
Aspect: biological process
Evidence codes: IEA electronic annotation

The directed movement of catecholamine into a cell.

Genes annotated directly (1):
- SLC6A2 (solute carrier family 6 member 2): involved in, IEA

Further genes annotated to more specific terms (4):
- MAPK15 (mitogen-activated protein kinase 15)
- PARK7 (Parkinsonism associated deglycase)
- SLC22A3 (solute carrier family 22 member 3)
- SLC29A4 (solute carrier family 29 member 4)

Identifier: GO:0090493
Parent terms: is a organic hydroxy compound transport; is a nitrogen compound transport
Child terms with annotated genes: norepinephrine uptake (3); dopamine uptake (5)
